# perforin

Organism: Homo sapiens
Source: Harmonizome dataset GeneRIF Biological Term Annotations
Set type: biological term
Association: gene-biological term associations from literature-supported statements describing functions of genes
Measurement: association by literature curation

Genes (42):
CASP3, CASP8, CD244, CD46, CD48, CD70, CTSB, CTSL, CX3CL1, CX3CR1, CXCL8, DICER1, DNMT1, DNMT3A, EOMES, ERBB2, FOXP3, GNLY, GZMA, GZMB, HDAC3, HLA-G, IDO1, IFNA1, IFNG,
IL12A, IL15, IL2, IL4, KIR2DL4, KITLG, KLRK1, LAMP1, NCR3, PRF1, STAT4, TNF, TNFRSF4, TNFRSF8, TNFRSF9, TNFSF9, VEGFA
